Organism: Xenopus tropicalis
Source: Gene Ontology annotations
Aspect: biological process
Evidence codes: IBA biological aspect of ancestor; IEA electronic annotation; ISS sequence or structural similarity

Genes annotated directly (2):
- kdsr (3-ketodihydrosphingosine reductase): acts upstream of or within, IEA | involved in, IBA
- sptssb (serine palmitoyltransferase small subunit B): acts upstream of or within, ISS

Genes annotated directly: acts upstream of or within, IEA (6):
b3gnt5, degs1, degs2, degs3, dmac2, sptlc1

Genes annotated directly: involved in, IBA (14):
elovl1, elovl2, elovl3, elovl4, elovl5, elovl6, elovl7, hacd1, hacd2, hacd3, hacd4, MGC115163, ormdl1, ormdl2

Further genes annotated to more specific terms (37):
- st6galnac5 (ST6 (alpha-N-acetyl-neuraminyl-2,3-beta-galactosyl-1,3)-N-acetylgalactosaminide alpha-2,6-sialyltransferase 5)
- sptlc2 (serine palmitoyltransferase, long chain base subunit 2)
- cers2 (ceramide synthase 2)
- acer3 (alkaline ceramidase 3)
- smpd4 (sphingomyelin phosphodiesterase 4)
- cers1 (ceramide synthase 1)
- cers6 (ceramide synthase 6)
- st3gal1 (ST3 beta-galactoside alpha-2,3-sialyltransferase 1)
- cers4 (ceramide synthase 4)
- st3gal8 (ST3 beta-galactoside alpha-2,3-sialyltransferase 8)
- ugt8 (UDP glycosyltransferase 8)
- st6galnac4 (ST6 (alpha-N-acetyl-neuraminyl-2,3-beta-galactosyl-1,3)-N-acetylgalactosaminide alpha-2,6-sialyltransferase 4)
- st6galnac6 (ST6 (alpha-N-acetyl-neuraminyl-2,3-beta-galactosyl-1,3)-N-acetylgalactosaminide alpha-2,6-sialyltransferase 6)
- sptssa (serine palmitoyltransferase small subunit A)
- gal3st1 (galactose-3-O-sulfotransferase 1)
- sgms2 (sphingomyelin synthase 2)
- agk (acylglycerol kinase)
- st3gal2 (ST3 beta-galactoside alpha-2,3-sialyltransferase 2 gene 1)
- b4galt6 (UDP-Gal:betaGlcNAc beta 1,4- galactosyltransferase, polypeptide 6)
- cers5 (ceramide synthase 5)
- samd8 (sterile alpha motif domain containing 8)
- fa2h (fatty acid 2-hydroxylase)
- sphk1 (sphingosine kinase 1)
- asah2 (N-acylsphingosine amidohydrolase (non-lysosomal ceramidase) 2)
- cers3 (ceramide synthase 3)
- smpd1 (sphingomyelin phosphodiesterase 1)
- a4galt (alpha 1,4-galactosyltransferase (P blood group))
- st6galnac3 (ST6 (alpha-N-acetyl-neuraminyl-2,3-beta-galactosyl-1,3)-N-acetylgalactosaminide alpha-2,6-sialyltransferase 3)
- sgms1 (sphingomyelin synthase 1)
- acer1 (alkaline ceramidase 1)
- b4galnt1 (beta-1,4-N-acetyl-galactosaminyl transferase 1)
- tlcd3b (TLC domain containing 3B)
- acer2 (alkaline ceramidase 2)
- ugcg (UDP-glucose ceramide glucosyltransferase)
- sphk2 (sphingosine kinase 2)
- sptlc3 (serine palmitoyltransferase, long chain base subunit 3)
- st8sia1 (ST8 alpha-N-acetyl-neuraminide alpha-2,8-sialyltransferase 1)

GO term: sphingolipid biosynthetic process
The chemical reactions and pathways resulting in the formation of sphingolipids, any of a class of lipids containing the long-chain amine diol sphingosine or a closely related base (a sphingoid).
Identifier: GO:0030148
Synonyms: sphingolipid anabolism; sphingolipid biosynthesis; sphingolipid formation; sphingolipid synthesis
Parent terms: is a sphingolipid metabolic process; is a lipid biosynthetic process
Child terms with annotated genes: sphinganine-1-phosphate biosynthetic process (1); sphingomyelin biosynthetic process (2); glycosphingolipid biosynthetic process (14); ceramide biosynthetic process (34); sphingoid biosynthetic process (10)
